Organism: Homo sapiens
Source: Enrichr library GeneSigDB
Set type: gene signatures transcribed from tables of published papers
Resource: https://pubmed.ncbi.nlm.nih.gov/22110038/

Genes (16):
- ADAMTS8 (ADAM metallopeptidase with thrombospondin type 1 motif 8)
- BCL2A1 (BCL2 related protein A1)
- BIRC3 (baculoviral IAP repeat containing 3)
- CSF2 (colony stimulating factor 2)
- CST1 (cystatin SN)
- CXCL1 (C-X-C motif chemokine ligand 1)
- CXCL2 (C-X-C motif chemokine ligand 2)
- CXCL3 (C-X-C motif chemokine ligand 3)
- CXCL6 (C-X-C motif chemokine ligand 6)
- CXCL8 (C-X-C motif chemokine ligand 8)
- IL1B (interleukin 1 beta)
- IL6 (interleukin 6)
- MMP3 (matrix metallopeptidase 3)
- PRSS1 (serine protease 1)
- PRSS3 (serine protease 3)
- TIMP1 (TIMP metallopeptidase inhibitor 1)

Gene list: 15930270-Table3
Study: PMID:15930270
